Organism: Homo sapiens
Source: miEAA, miRTarBase mature

microRNAs (110):
- hsa-miR-216a-5p
- hsa-miR-4252
- hsa-miR-4486
- hsa-miR-3689b-3p
- hsa-miR-25-5p
- hsa-miR-514b-5p
- hsa-miR-890
- hsa-miR-6504-3p
- hsa-miR-939-3p
- hsa-miR-4722-5p
- hsa-miR-658
- hsa-miR-4478
- hsa-miR-3199
- hsa-miR-7847-3p
- hsa-miR-122-5p
- hsa-miR-6883-5p
- hsa-miR-6779-5p
- hsa-miR-6499-3p
- hsa-miR-5697
- hsa-miR-6729-5p
- hsa-miR-7703
- hsa-miR-6806-3p
- hsa-miR-550b-2-5p
- hsa-miR-1227-3p
- hsa-miR-365b-5p
- hsa-miR-661
- hsa-miR-216b-5p
- hsa-miR-6893-5p
- hsa-miR-887-5p
- hsa-miR-6877-3p
- hsa-miR-1307-3p
- hsa-miR-6819-3p
- hsa-miR-6720-5p
- hsa-miR-455-3p
- hsa-miR-6808-5p
- hsa-miR-6516-5p
- hsa-miR-1273h-5p
- hsa-miR-4772-3p
- hsa-miR-7106-5p
- hsa-miR-7160-5p
- hsa-miR-1304-3p
- hsa-miR-7843-3p
- hsa-miR-6787-3p
- hsa-miR-4438
- hsa-miR-4465
- hsa-miR-6849-3p
- hsa-miR-5186
- hsa-miR-5698
- hsa-miR-7151-3p
- hsa-miR-665
- hsa-miR-149-3p
- hsa-miR-3929
- hsa-miR-504-3p
- hsa-miR-4793-3p
- hsa-miR-377-5p
- hsa-miR-552-3p
- hsa-miR-6884-5p
- hsa-miR-1306-5p
- hsa-miR-30c-2-3p
- hsa-miR-302f
- hsa-miR-6780a-5p
- hsa-miR-4649-3p
- hsa-miR-3689c
- hsa-miR-4284
- hsa-miR-562
- hsa-miR-320e
- hsa-miR-3928-5p
- hsa-miR-766-3p
- hsa-miR-30c-1-3p
- hsa-miR-589-3p
- hsa-miR-4728-5p
- hsa-miR-3689d
- hsa-miR-30b-3p
- hsa-miR-6880-5p
- hsa-miR-219b-3p
- hsa-miR-4768-3p
- hsa-miR-3689a-3p
- hsa-miR-6851-5p
- hsa-miR-6086
- hsa-miR-3192-5p
- hsa-miR-6512-3p
- hsa-miR-1297
- hsa-miR-1247-3p
- hsa-miR-6722-5p
- hsa-miR-127-5p
- hsa-miR-98-5p
- hsa-miR-5001-3p
- hsa-miR-6134
- hsa-miR-1827
- hsa-miR-513c-5p
- hsa-miR-6889-3p
- hsa-miR-6799-5p
- hsa-miR-6741-3p
- hsa-miR-8052
- hsa-miR-6788-5p
- hsa-miR-4537
- hsa-miR-26b-5p
- hsa-miR-365a-5p
- hsa-miR-485-5p
- hsa-miR-26a-5p
- hsa-miR-5690
- hsa-miR-6785-5p
- hsa-miR-4432
- hsa-miR-6890-3p
- hsa-miR-4635
- hsa-miR-940
- hsa-miR-4522
- hsa-miR-4638-5p
- hsa-miR-4649-5p
- hsa-miR-3135b

microRNA set: C3
